# phosphoric ester hydrolase activity

Organism: Saccharomyces cerevisiae S288C
Source: Gene Ontology annotations
Aspect: molecular function
Evidence codes: IEA electronic annotation

Catalysis of the reaction: RPO-R' + H2O = RPOOH + R'H. This reaction is the hydrolysis of any phosphoric ester bond, any ester formed from orthophosphoric acid, O=P(OH)3.

Genes annotated directly (1):
- FBP1 (fructose 1,6-bisphosphate 1-phosphatase): enables, IEA

Further genes annotated to more specific terms (137):
RTR1, TPS3, PHO13, DCR2, SHB17, GPP1, SPO7, INP54, YJL132W, UTR4, YVH1, PHO3, PTP2, YBR242W, YSR3, MET22, CTO1, OCA1, INP53, GPP2, FCP1, YCH1, PPQ1, APP1, SAC1,
KAE1, OCA2, NPP2, DXO1, PPH22, PPZ1, YGK1, PTP3, PHM8, SIA1, SPO14, PTC1, PPN2, ARR2, PTC6, HIS2, CAX4, YOR283W, YNL108C, DOG2, AIM6, NIT2, MSG5, GDE1, PPG1,
TPD3, PTC4, PYP1, SIT4, PPH21, GLC7, APN1, TPS2, DET1, CNB1, LTP1, PAH1, GEP4, TSL1, PPT1, FBP26, PFK27, PHO81, YMR027W, NPP1, APN2, SDP1, TPP1, POA1, PPS1,
PGC1, PSR1, QRI7, PLC1, LPP1, LCB3, TPS1, PTC5, ISN1, MIH1, PTC7, YKL033W-A, YOR131C, SSU72, YMR1, PDE2, PTP1, WHI2, RTR2, INP51, PHO5, OCA6, RAI1, SER2, DOG1,
INM1, CET1, INM2, DPP1, TEP1, YLR345W, PHO11, PPZ2, CPD1, TDP1, TFC7, FIG4, PSR2, OCA4, DIA3, FMP30, PHO12, PPH3, CDC14, YER134C, PMU1, USB1, SDT1, PTC2, INP52,
PTC3, SMN1, CMP2, PHO8, PDE1, CNA1, DPI35, SIW14, TRL1, NEM1, CTL1, ISC1

Identifier: GO:0042578
Parent terms: is a hydrolase activity, acting on ester bonds
Child terms with annotated genes: phosphoric diester hydrolase activity (19); phosphatase activity (119)
